# GRANULOSA CELL

Organism: Homo sapiens
Source: Enrichr library ARCHS4 Tissues
Set type: genes most highly and specifically expressed in a cell line or tissue across uniformly processed public RNA-seq samples
Resource: http://amp.pharm.mssm.edu/archs4

Genes (2314):
A3GALT2 A4GALT AADAC AADACP1 AASS ABCA1 ABCA12 ABCA3 ABCA6 ABCA8 ABCB10P4 ABCB11 ABCB6 ABCB8 ABCC3 ABCC4 ABCD1 ABCD3 ABCG4 ABHD5 ABHD6 ABO ABTB2 ACAN ACCS
ACCSL ACE2 ACER2 ACKR3 ACOT4 ACOT6 ACOX2 ACP3 ACSL4 ACSM1 ACSM3 ACSM4 ACSS1 ACSS3 ACTG1 ACTL7A ACTL7B ACTN2 ACTRT3 ACVR1B ACVRL1 ADAM21 ADAM23 ADAM9 ADAMTS1
ADAMTS13 ADAMTS14 ADAMTS15 ADAMTS18 ADAMTS3 ADAMTS7 ADAMTS7P1 ADAMTS9 ADAMTSL1 ADAMTSL4 ADCY6 ADCY9 ADGRE3 ADGRF4 ADGRG3 ADGRL2 ADGRL3 ADHFE1 ADIPOR2 ADM ADM5 ADORA2BP1 ADPRH ADRA1D AEBP1
AFF2 AFF4 AGFG2 AGL AK4 AK4P4 AKAP17BP AKAP7 AKR7A2P1 ALAD ALDH1A2 ALDH1A3 ALDH3A2 ALDOC ALG1L13P ALG1L6P ALKAL2 ALLC ALOX15B ALOX5 ALPL ALX3 AMD1P1 AMDHD1 AMELX
AMH AMHR2 AMIGO2 AMMECR1 AMOTL1 AMOTL2 ANGPTL1 ANKRD18A ANKRD2 ANKRD20A11P ANKRD22 ANKRD24 ANKRD30BP3 ANKRD52 ANKRD53 ANKRD55 ANKRD6 ANKS1A ANO6 ANO7 ANO8 ANOS1 ANTXR1 AOC2 AOC3
AOC4P AOX1 APCDD1L APOA1 APOB APOC1 APOE APP AQP11 AQP2 AQP5 AQP8 ARC AREG ARHGAP18 ARHGAP20 ARHGAP23 ARHGAP24 ARHGAP31 ARHGAP33 ARHGAP39 ARHGAP42 ARHGAP6 ARHGEF11 ARHGEF17
ARHGEF19 ARHGEF28 ARHGEF34P ARHGEF35 ARHGEF4 ARHGEF5 ARID3C ARID4A ARL14EPL ARL5AP3 ARMC12 ARMCX3 ARPC4-TTLL3 ARR3 ARSL ARTN ASAP3 ASCC3 ASIC3 ASPG ASPHD1 ASPNAT ASS1P1 ASS1P12 ASTN1
ATAD2 ATAD3A ATE1OSP ATF3 ATN1 ATP10D ATP11A ATP13A1 ATP1A1 ATP2A1 ATP2B4 ATP5MF-PTCD1 ATP6V0CP3 ATP7B ATRNL1 AVEN AVPI1 AVPR1A AXIN2 AZGP1 B3GNT2 B3GNT9 B4GALNT3 B4GALT1 B4GALT2
BACE1 BAHD1 BAMBI BBS12 BCAR1 BCAR3 BCAT1 BCL2L2 BCL2L2-PABPN1 BCL6 BCL9L BCO2 BCORL1 BDKRB1 BDNF BEND3P3 BEND6 BHLHA15 BICD1P1 BIRC7 BIVM-ERCC5 BLOC1S5-TXNDC5 BMP3 BMP8B BMPR1B
BMS1P22 BNC2 BOK BORCS8-MEF2B BPIFB3 BRCC3P1 BRINP2 BRINP3 BRPF3 BRSK1 BTBD3 BTBD8 BTC BTF3P2 BTG4 BTNL2 BUB1B-PAK6 BUD13P1 C1GALT1C1L C1GALT1P2 C1QTNF1 C1QTNF3-AMACR C1R C1RL C1S
C2CD2 C2CD4C C2CD4D C6 C7 CA15P1 CA8 CA9 CACNA1C CACNA1E CACNA1G CACNA1H CACNA2D1 CADM4 CALB2 CALML6 CALR4P CAMSAP2 CAMSAP3 CAND2 CANT1 CAPN15 CARD11 CASKIN2 CASR
CATSPERT CAV2 CBARP CBLN1 CBLN3 CBX8 CCBE1 CCDC116 CCDC134 CCDC150P1 CCDC169-SOHLH2 CCDC181 CCDC183 CCDC184 CCDC185 CCDC188 CCDC33 CCDC54 CCDC6 CCDC61 CCDC69 CCDC71 CCDC74A CCDC74B CCDC8
CCDC85A CCDC87 CCDC89 CCKBR CCL20 CCN1 CCN4 CCN5 CCNA1 CCNB3 CCNJL CCNP CD1C CD200R1L CD24 CD276 CD99 CDC14B CDC42BPB CDC42EP4 CDC50CP CDH11 CDH12 CDH2 CDH20
CDHR1 CDK16 CDK18 CDK20 CDK3 CDKN1A CDRT15 CDRT15P1 CDYL2 CEACAMP3 CEACAMP5 CEL CELA2A CELA2B CELSR3 CEP170B CES3 CES5AP1 CFAP144P2 CFAP91 CFAP99 CFH CFI CHAD CHGB
CHL1 CHODL CHPF CHPF2 CHRDL2 CHRM3 CHRM4 CHRNA6 CHRNA9 CHRNE CHST1 CHST11 CHST3 CHST7 CHSY3 CIB4 CIC CICP14 CICP16 CICP3 CICP9 CILK1 CILP CILP2 CIMAP2
CITED1 CITED2 CITED4 CLCF1 CLCNKA CLCNKB CLDN1 CLDN24 CLDN3 CLEC18B CLEC18C CLEC1B CLEC4GP1 CLEC4M CLGN CLIC6 CLPB CLSTN1 CLSTN2 CLTCL1 CLUH CMAS CMKLR2 CMTM4 CMTM8
CMYA5 CNGA4 CNKSR3 CNOT12 CNTF CNTN3 CNTN6 CNTNAP3P1 CNTNAP3P5 COBLL1 COG6 COL11A1 COL15A1 COL18A1 COL21A1 COL3A1 COL4A1 COL4A2 COL4A3 COL4A4 COL5A2 COL6A3 COL6A4P2 COL7A1 COL8A2
COL9A2 COLQ CORO6 CORO7-PAM16 CPEB4 CPLANE2 CPM CPNE4 CPNE7 CREB3L3 CRISPLD2 CRTAC1 CRYBG3 CSDC2 CSGALNACT1 CSN1S1 CSNK1G2P1 CSPG4P10 CSPG4P11 CSPG4P5 CSRNP1 CSRNP2 CST2 CST5 CTAGE15
CTAGE3P CTAGE4 CTAGE6 CTAGE8 CTIF CTNNA3 CTNNAL1 CTRB1 CTRB2 CTXN1 CUL4B CUL7 CXCL1 CXCL6 CXCL8 CXCR1 CXCR2 CYCSP24 CYMP CYP11A1 CYP19A1 CYP26B1 CYP27B1 CYP2A6 CYP2AB1P
CYP2D8P CYP2F2P CYP2T1P CYP2T3P CYP2W1 CYP3A4 CYP3A7 CYP3A7-CYP3A51P CYP4F24P CYP4F29P CYP4F32P CYP51A1 CYP51A1P1 CYP51A1P2 DAB2IP DACT2 DAPK3 DBH DCAF12L1 DCAF12L2 DCAF8L2 DCBLD2 DCDC2B DCHS1 DCLK2
DCN DDI2 DDR1 DENND2B DEPTOR DEUP1 DFFBP1 DGAT2L7P DGKQ DHCR24 DHCR7 DHH DHRS9 DHX58 DIP2C DIRAS1 DIRAS3 DISP1 DKK3 DLG5 DLGAP1 DLK1 DLX2 DLX5 DNAAF3
DNAH1 DNAH10 DNAH10OS DNAH2 DNAJB5 DNAJC19P5 DNALI1 DNASE1L2 DNHD1 DNM1P47 DNM1P51 DNMT3B DOK4 DOK5 DOLK DOT1L DPP4 DPY19L2P5 DPY19L3 DPYD DPYSL3 DRC2 DRC4 DRD5 DRD5P1
DRD5P2 DRICH1 DSG2 DSP DTX2P1 DTX3 DUOX2 DUOXA1 DUOXA2 DUSP15 DUSP16 DUSP5P1 DUSP8P5 DUSP9 DUTP2 DUX4L27 DUXAP8 DUXAP9 DYNLT4 DZIP1L E2F7 EBAG9P1 EBF4 ECE1 ECEL1
ECEL1P3 ECHDC3 ECM2 EDN2 EDNRA EEIG2 EFEMP1 EFEMP2 EFNB1 EFNB2 EGFLAM EGFR EGR1 EGR2 EGR3 EGR4 EHD2 EID3 EIF3KP1 ELAPOR2 ELF4 ELK1 ELOVL5 EMID1 EML5
ENAH ENDOD1 ENGASE ENOX1 ENOX2 ENPP3 ENPP7P10 ENPP7P11 ENPP7P12 ENPP7P2 ENPP7P4 ENTPD3 ENTPD6 ENTPD7 ENTREP2 EPB41L2 EPB41L4B EPDR1 EPHA2 EPHA6 EPHA8 EPHB1 EPHX1 EPN3 EPS8
EPS8L3 EPSTI1 EPYC ERBB4 ERCC2 EREG ERF ERICH5 ERMP1 ERN1 ERRFI1 ESPNL ESR1 ESYT2 ETNK2 EVC EVC2 EXOC3L1 EXOC6B EXT1 EYA4 F5 F8 FAAP100 FABP6
FADS2 FAM110C FAM117B FAM133A FAM13C FAM163B FAM187B2P FAM216B FAM217A FAM218A FAM219A FAM222A FAM228A FAM229A FAM3C2P FAM53A FAM53B FAM86B2 FAM86HP FAM86MP FAM90A1 FAM90A25P FAM90A2P FAM91A3P FAM9A
FASN FAT1 FAT4 FBLL1 FBRS FBRSL1 FBXL19 FBXL7 FBXO10 FBXO32 FBXW10B FCGR1A FCGR1BP FCGR3B FDCSP FDX1 FDXR FER1L4 FERMT2 FERP1 FGF10 FGF12 FGF7 FGFRL1 FGG
FHDC1 FHIP1B FHOD3 FIBCD1 FJX1 FKBP10 FKBP11 FKBP5 FLG FLNA FLNB FLRT2 FLRT3 FLVCR2 FMNL2 FMO4 FN1 FNDC10 FNDC11 FNDC4 FOS FOSB FOSL1 FOSL2 FOXG1
FOXL2 FOXL2NB FOXN4 FOXO1 FOXO3B FOXO4 FOXO6 FREM2 FRMD5 FRMD6 FRMD8 FRRS1 FSBP FSCN1P1 FSCN2 FSHR FST FSTL1 FSTL3 FSTL4 FTCD FTH1P19 FUT4 FZD8 G0S2
G6PD GAA GABRA5 GABRR2 GADD45A GADD45G GAL GAL3ST2 GALNT15 GALNT18 GALNT2 GAPDHP23 GAPDHP33 GAPDHP45 GAPDHP74 GAREM1 GARIN1A GARIN4 GAS1 GAS2L1 GASK1A GASK1B GATA4 GATA6 GBE1
GCKR GCLC GCNA GCOM1 GDF15 GDF3 GDF6 GDF7 GFPT2 GGN GIPC2 GJA1 GJA1P1 GJA5 GJD3 GLDN GLI3 GLIS2 GMEB2 GNA12 GNG12 GNL3LP1 GNMT GNRH2 GNS
GOLGA2P3Y GOLGA2P4 GOLGA6L3P GOLGA6L4 GOLGA6L5P GOLGA8VP GPAT3 GPC1 GPC4 GPC5 GPC6 GPR135 GPR143 GPR156 GPR17 GPR176 GPR3 GPR34 GPR37 GPR55 GPR61 GPR75 GPRASP2 GPRC5D GPSM1
GRAMD1A GRAMD1B GRB14 GREB1 GREB1L GRHL3 GRID2 GRID2IP GRIK1 GRIK3 GRIK5 GRIN2C GRIP1 GSTA1 GSTA2 GSTA3 GSTA4 GSTA9P GSTM3 GSTT2B GTF2H4 GTF2IP14 GTF2IP23 GTF2IP9 GTF3AP1
GUCA1B GUCY1A2 GUCY2C GUCY2D GUCY2F GXYLT1 GXYLT1P3 GYG2 GYS1 H1-0 H1-12P H2AC3P H2AC9P H2BC18 H2BC20P H2BC21 H2BP1 H2BP2 H3-7 H3C6 H3P4 HAL HAND2 HAO2 HBA1
HBA2 HBB HCAR2 HCAR3 HCG9P5 HDC HDHD3 HEG1 HELZ2 HEPHL1 HERC2P2 HERC2P4 HEY2 HEYL HFM1 HGF HGFAC HHAT HIF1A HIF1AP1 HK2 HKDC1 HMCN1 HMGB1P35 HMGB3P20
HMGCLL1 HMGCR HMGCS1 HNRNPA3P16 HNRNPLP2 HOMER1 HOXC4 HOXC6 HOXC8 HOXC9 HPCAL4 HPSE HRNR HS1BP3 HS2ST1 HS3ST1 HS3ST3A1 HS6ST1 HS6ST1P1 HSD11B1 HSD11B2 HSD17B1 HSD17B1P1 HSD3B1 HSD3B2
HSD3B7 HSD3BP2 HSD3BP3 HSD3BP4 HSD3BP5 HSDL2 HSFX1 HSPA12A HSPA8P4 HSPB3 HSPB7 HSPD1P11 HSPG2 HTR7 HTRA1 HTRA3 HUWE1 HYDIN2 ID4 IER3 IFI27 IFNE IFNWP19 IFT140 IFT70A
IGDCC4 IGF1R IGF2 IGFALS IGFBP1 IGFBP2 IGFBP4 IGFBP5 IGHEP2 IGHV3-72 IGHV3-73 IGHV3-74 IGKJ1 IGLV5-52 IGSF11 IHH IKBKGP1 IL12RB2 IL17REL IL1R1 IL1R2 IL22RA1 IL33 IL33R IL36R
IL6ST IL6STP1 IMPDH1P10 IMPDH1P6 INAFM1 INHA INHBA INHBB INHCAP INPP1 INPPL1 INSYN2A IQCH IQCN IRAK3 IRGC IRS1 IRS2 IRX3 IRX5 ISM1 ISM2 ISY1-RAB43 ITGA2 ITGA5
ITGA6 ITGA7 ITGA9 ITGAV ITIH3 ITM2BP1 ITPKA ITPKC ITPR1 ITPR2 ITPRID2 IZUMO4 JADE3 JCAD JRKL JUN JUNB KCNA4 KCND1 KCND2 KCNG2 KCNG3 KCNH2 KCNIP3 KCNK12
KCNK13 KCNK15 KCNK3 KCNMA1 KCNQ1 KCNQ4 KCNS1 KCNT2 KCTD1 KCTD11 KCTD3 KCTD8 KCTD9P4 KDM4D KDM5C KDM6B KHSRPP1 KIAA1958 KIF13B KIF26A KIF7 KIFC2 KIRREL1 KL KLC2
KLF11 KLF15 KLF16 KLF4 KLF5 KLF6 KLF9 KLHDC8A KLHL13 KLHL15 KLHL17 KLHL4 KLK1 KLK13 KLK14 KLK3 KLK4 KRABD1 KRABD3 KRT18P63 KRT18P7 KRT80 KRT8P12 KRT8P42 KRT8P47
KSR1 KTI12 L3MBTL4 LACC1 LAMA1 LAMA2 LAMA3 LAMB1 LAMB2 LAMB3 LAMC1 LAMC3 LATS2 LCN1P1 LCN9 LCT LDHAL6B LDHD LDLR LDLRAD2 LDLRAD3 LEFTY2 LGALS12 LGALS3BP LGR4
LHCGR LHFPL2 LHFPL6 LIF LIFR LILRB3 LINGO2 LIPE LIPM LIPN LMCD1 LMNA LMNTD2 LOC102724560 LONP1 LONRF2 LONRF3 LOXL4 LPAR3 LPCAT3 LPL LRAT LRATD1 LRCH2 LRFN4
LRIG3 LRP4 LRP5 LRRC15 LRRC24 LRRC3 LRRC71 LRRC73 LRRC8A LRRC8C LRRC8E LRRFIP1P1 LRRIQ3 LRRN3 LRTM3 LSAMP LSM12P1 LSR LSS LTBP1 LTK LUM LURAP1L LY6G6C LY75-CD302
LYNX1 LYVE1 LZTR1 MAB21L1 MACIR MAGEB3 MAGEL2 MAMDC4 MAML2 MAMLD1 MAMSTR MAOA MAOB MAP1A MAP3K15 MAP3K5 MAP3K6 MAPK15 MAPK4 MAPK7 MAPK8IP1 MAPK8IP3 MARCHF10 MARK1 MARK2P17
MARK2P6 MARK2P9 MARK3P3 MARK4 MARS2 MARVELD1 MAT1A MATCAP1 MATCAP2 MATN3 MBD6 MBNL2 MBNL3 MBOAT4 MBOAT7 MC1R MCC MCL1 MDFIC ME1 ME3 MED25 MEGF8 MEIOB MEIS2
MEIS3 MEIS3P1 MEIS3P2 MELTF MEPE MERTK METRNL METTL13 METTL24 METTL27 MEX3B MFSD6 MGAM MGARP MGAT5 MICALL2 MICOS10-NBL1 MID2 MINAR1 MKX MMD MMP10 MMP11 MMP14 MMP15
MMP19 MMP21 MMP25 MNDA MNMIP1 MOCOS MOCS1 MOGS MORF4L2 MPP3 MPRIPP1 MRAP MRO MROH6 MRPL35P2 MSMO1 MST1 MST1L MST1P2 MT-TP MT1A MT1DP MT1E MT1JP MT1M
MT2A MT3 MTAPP2 MTARC2 MTATP6P11 MTATP6P16 MTCL1 MTCL3 MTCO1P1 MTCO1P28 MTCO1P3 MTCO2P16 MTCO3P11 MTCYBP21 MTHFD1L MTM1 MTMR11 MTMR2 MTMR9LP MTND3P13 MTND3P22 MTND4P14 MTND5P1 MTND5P14 MTND5P27
MTND5P35 MTND5P9 MTND6P5 MTNR1A MTNR1B MUC12 MUC22 MVD MVK MXRA7 MYL9 MYO15B MYO18B MYO1B MYO1C MYO1E MYO5B MYOF MYRF MYRIP MYZAP MZT1P2 NAB2 NACAD NACC1
NAGLU NAP1L5 NAT14 NAT9 NAXD NBEAP3 NCAPGP2 NCKAP5L NCLN NCR3LG1 NDN NDOR1 NDP NDUFAF4P3 NDUFB1P2 NEBL NECAB2 NECAB3 NECTIN2 NEFH NEK11 NEK7 NEMP2 NEURL1B NEURL4
NFATC4 NFIC NFIL3 NHSL3 NIBAN2 NID2 NINL NKAIN1 NKAPL NKPD1 NLGN2 NLK NLRP9 NODAL NOMO1 NOXA1 NPAS1 NPAS2 NPHP4 NPPC NPR2 NPR3 NPTX2 NPY1R NPY2R
NPY5R NR0B1 NR1D1 NR1H4 NR1I2 NR2F2 NR4A1 NR4A3 NR5A1 NR5A2 NRBP2 NREP NRK NRP1 NRSN2 NSDHL NSFP1 NSG1 NSMF NSUN7 NT5C1A NT5DC4 NTAQ1 NTS NTSR2
NUDT10 NUDT16 NUDT19P5 NUS1P1 NUS1P2 NUTM2A NUTM2D NXPH2 NYAP1 OBSL1 OCA2 OCRL OLFML2B OMP ONECUT2 OPLAH OR13A1 OR13E1P OR2A1 OR2A13P OR2A20P OR2A42 OR2A7 OR2A9P OR2C3
OR52W1 OR56B4 OR6E1P OR6L2P OR7E14P OR7E7P OR8T1P OSBP2 OSBPL5 OSGIN1 OSM OSMR OSR2 OTOF OTUB2 OTUD1 OXCT2 OXCT2P1 OXSR1 OXTR P2RY4 P3H2 PABPC4L PABPC5 PACS1
PACSIN1 PAK5 PANX1 PAOX PAPPA PAPSS2 PAQR9 PARD3 PARM1 PARP11 PARVA PC PCDH19 PCDHA7 PCDHAC2 PCDHB10 PCDHB12 PCDHB15 PCDHB18P PCDHB5 PCDHB6 PCDHB8 PCDHGA11 PCDHGA2 PCDHGA4
PCDHGB1 PCDHGB2 PCDHGB3 PCDHGB5 PCDHGB7 PCGF5 PCLO PCNX1 PCNX3 PCOLCE2 PCSK4 PCSK6 PCSK9 PCYT1B PCYT2 PDE5A PDE7B PDE8A PDE8B PDGFC PDGFD PDIA3P2 PDIA5 PDK4 PDLIM4
PDLIM5 PDPK2P PDZD2 PDZRN4 PEDS1-UBE2V1 PEG3 PER1 PER3 PEX10 PEX6 PFKFB4 PFKP PFN1P6 PGA4 PGA5 PGAP2 PGAP3 PGAP6 PGF PGR PHB1P6 PHC1P1 PHETA2 PHEX PHF10
PHF13 PHF24 PHKA1 PHLDA1 PHRF1 PI4K2A PIM3 PITPNM3 PIWIL4 PKD1L3 PKD1P1 PKD1P5 PKDCC PKP2 PLA2G4A PLA2G5 PLAAT3 PLAAT5 PLB1 PLBD2 PLCB3 PLCL1 PLCXD3 PLD2 PLEC
PLEK2 PLEKHA4 PLEKHA7 PLEKHG1 PLEKHG4 PLEKHH1 PLEKHH2 PLEKHN1 PLIN2 PLIN3 PLOD1 PLP1 PLPP7 PLS1 PLSCR2 PLSCR4 PLXDC2 PLXNA1 PLXNB2 PLXNB3 PNCK PNLIP PNMA1 PNMA3 PNMA6A
PNMA6B PNMA8B PNMT PNPLA3 PNPLA7 POFUT2 POLRMTP1 POM121B POP1 POPDC2 POPDC3 POR PORCN POT1 POU4F2 POU4F3 PP2D1 PPAN-P2RY11 PPARG PPFIA4 PPIC PPL PPM1AP1 PPM1E PPM1H
PPM1L PPP1R12B PPP1R13L PPP1R15B PPP1R26 PPP1R3G PPP4R4 PPT2-EGFL8 PPTC7 PPY2P PRAME PRB1 PRB2 PRB3 PRB4 PRDM15 PRDM6 PRICKLE2 PRKAR2B PRKCA PRKCH PRKD1 PRKX PRLR PRMT1P1
PROB1 PROK1 PROK2 PROS1 PROX1 PRPF40B PRPS1P2 PRR12 PRR15 PRR22 PRR9 PRRG1 PRRT1 PRSS23 PRSS30P PRSS35 PRX PSAPL1 PSD3 PSKH1 PTCHD3 PTCHD3P1 PTDSS2 PTGES PTGFR
PTGFRN PTGS2 PTHLH PTPDC1 PTPN21 PTPRG PTPRH PTPRK PTPRM PTPRN PTPRVP PTTG1IP PTTG1P1 PTX3 PURG PVR PVRIG2P PWWP2B PWWP3B PXDN PXYLP1 PYGB PYY PYY2 QRFP
RAB11FIP3 RAB11FIP5 RAB20 RAB23 RAB3IL1 RAB40A RAB41 RAB43P1 RAB4B-EGLN2 RAB5CP2 RAB6B RAB7B RAD21L1 RAI1 RAI2 RALGAPA1P1 RAMP1 RAPGEF4 RAPH1 RASAL1 RASAL2 RASD1 RASGEF1C RASIP1 RASL11A
RASL11B RASSF8 RAVER1 RBFOX1 RBM46 RBMS1P1 RCN1 RDX REEP6 REG3G RELL2 REPS1 REXO1 RFNG RFPL1 RGL1 RGL3 RGN RGP1 RGS4 RGS7 RGS9BP RHBDD2 RHBDF1 RHEBP2
RHOB RHOBTB1 RHOBTB3 RHOD RHOT1P2 RHOU RHOXF1P1 RHOXF1P2 RIMS3 RIMS4 RMDN2 RNF133 RNF14 RNF144A RNF212B ROR1 RORB RPA4 RPGR RPL17P22 RPL21P133 RPL23AP64 RPL23AP81 RPL23AP88 RPL4P6
RPL7AP28 RPS6KC1 RPS7P12 RPSAP2 RPSAP41 RPSAP52 RRAD RRAS RRAS2 RRH RRS1 RSL24D1P6 RTEL1 RTEL1-TNFRSF6B RTL6 RTL8B RTL9 RTN4RL1 RUNX1 RUNX2 RYR2 S100A16 S100A8 SACK1G SACK1H
SAMHD1 SARDH SARM1 SBNO2 SCAF1 SCAP SCARB1 SCD SCDP1 SCMH1 SCML1 SCML2P2 SCN4A SCN5A SCNN1D SCRIB SCTR SCUBE1 SDAD1P1 SDK1 SEBOX SEC14L1P1 SEC14L2 SEMA3A SEMA3B
SEMA3C SEMA4G SEMA5B SEMA6A SEMA6D SEMA7A SENP3-EIF4A1 SEPTIN10 SEPTIN14P2 SERINC4 SERP2 SERPINA3 SERPINA5 SERPINB8 SERPIND1 SERPINE1 SERPINE2 SERPINE3 SERPINF2 SERTM1 SF3A3P2 SFRP4 SFRP5 SGCD SGK1
SGK2 SGMS1 SGMS2 SGPP1 SH2D4A SH2D5 SH2D7 SH3BP5 SH3PXD2B SHBG SHC2 SHC4 SHISA3 SHISA4 SHISA6 SHOX2 SHROOM2 SIGLEC1 SIGLEC11 SIGLEC16 SIMC1 SIPA1L2 SIX5 SKOR1 SLC10A7
SLC12A4 SLC12A8 SLC13A3 SLC16A13 SLC16A3 SLC16A8 SLC16A9 SLC17A3 SLC19A2 SLC22A13 SLC22A4 SLC25A13 SLC25A15 SLC25A18 SLC25A1P5 SLC25A25 SLC25A43 SLC26A1 SLC26A3 SLC26A6 SLC27A4 SLC27A6 SLC28A3 SLC2A10 SLC2A12
SLC2A14 SLC2A3P1 SLC30A1 SLC35D1 SLC35D2 SLC35D3 SLC35E1P1 SLC35E4 SLC38A12 SLC38A8 SLC39A13 SLC39A14 SLC41A1 SLC44A3 SLC45A1 SLC46A2 SLC46A3 SLC47A1 SLC47A1P1 SLC47A2 SLC49A3 SLC4A2 SLC4A3 SLC52A3 SLC6A10P
SLC6A6 SLC6A8 SLC6A9 SLC75A1 SLC7A2 SLC7A4 SLC7A5 SLC9A1 SLC9A3 SLC9C2 SLCO2A1 SLFNL1 SMAD3 SMARCA1 SMC6 SMIM1 SMIM10L2A SMIM17 SMIM3 SMOC2 SMPD2 SNAI2 SNAPC2 SNPH SNRPCP9
SNRPGP14 SNRPGP4 SNX18P13 SNX18P1Y SNX18P3 SNX18P4 SNX18P8 SNX21 SNX32 SNX7 SOBP SOCS3 SOCS5 SOD1P1 SORBS2 SORD SORD2P SOWAHC SOX15 SOX9 SP6 SPAG4 SPAG6 SPARC SPATA18
SPATA20 SPATA25 SPATA2L SPATC1 SPATC1L SPDYE18 SPESP1 SPHKAP SPOCD1 SPOCK2 SPOCK3 SPRN SPRR2F SPRY2 SPRY4 SPSB1 SPTBN5 SQLE SRC SREBF1 SREBF2 SRF SRGAP2D SRMS SRPX
SRPX2 SRRM3 SRRM5 SRXN1 SSC5D SSR4P1 SSTR1 SSX2IP ST3GAL3 ST3GAL4 ST6GALNAC2 ST6GALNAC5 STAB2 STAC STARD13 STARD4 STBD1 STEAP1 STEAP3 STK11IP STK32A STK36 STON1-GTF2A1L STRCP1 STS
STX11 STXBP5L STYK1 SUFU SUGT1P1 SUN2 SUSD1 SUSD4 SV2A SYDE1 SYN1 SYNGAP1 SYNJ2 SYNPO SYPL2 SYT2 SYT7 SYTL5 TAB3 TAF1C TAF4B TAFA3 TAFA5 TANC1 TANC2
TAS1R3 TATDN2P2 TATDN2P3 TBC1D16 TBC1D25 TBC1D29P TBC1D3L TBC1D3P5 TBC1D4 TBC1D9 TBC1D9B TBCEL TBL1X TBX3 TCAF1 TCAF1P1 TCAF2P1 TCEA3 TCEAL1 TCEAL2 TCEAL3 TCEAL6 TCF21 TCF3P1 TCP11
TDRD10 TDRD9 TDRP TEAD1 TEAD3 TEAD4 TECRL TECTA TEF TEKT4 TEKT4P2 TEKT5 TENM3 TET3 TEX15 TFE3 TFPI2 TGFB1I1 TGFBR3 TGIF2P1 TGM3 TGM4 THAP8 THBD THBS1
THBS4 THEM5 THEM7P THNSL2 THSD7A THSD7B TICAM1 TICAM2 TIGD3 TIMM8AP1 TIMP1 TIPARP TJP1 TLCD4 TLCD4-RWDD3 TLR5 TM4SF1 TM7SF2 TMC1 TMCO4 TMED7-TICAM2 TMEM120A TMEM132C TMEM150C TMEM163
TMEM164 TMEM184B TMEM185B TMEM198 TMEM200A TMEM215 TMEM217 TMEM229A TMEM229B TMEM233 TMEM240 TMEM31 TMEM37 TMEM52 TMEM86A TMEM86B TMEM88 TMEM89 TMEM94 TMEM97 TMPRSS9 TMT1B TMTC1 TMX2P1 TMX4
TNC TNFAIP3 TNFRSF10C TNFRSF11B TNFRSF12A TNFSF11 TNNI3 TNRC18P1 TNS1 TNS2 TNXA TNXB TOB2P1 TOM1L1 TOM1L2 TOMM22P5 TOMM34 TOX2 TP53INP2 TP53TG3 TP53TG3D TP53TG5 TPST1 TRABD2B TRAM1L1
TRAM2 TREM1 TRIB1 TRIB2 TRIM17 TRIM35 TRIM54 TRIM74 TRIOBP TRPC1 TRPC3 TRPC4 TRPC6 TRPM2 TRPM5 TRPV2 TRPV4 TSHZ2 TSKU TSNARE1 TSNAXIP1 TSPAN12 TSPYL5 TSSK1B TSSK3
TSSK4 TSSK5P TST TTBK1 TTC27 TUBA3D TUBB2BP1 TUBB4A TVP23C-CDRT4 TWF1P1 TXNDC2 TXNDC5 TXNRD3 TYRP1 UAP1 UBA1 UBALD1 UBE2FP1 UBE2Q2P16 UBE2Q2P6 UBE2QL1 UBQLN4P1 UBR3 UBXN10 UBXN8
UGP2 ULBP1 ULBP2 ULBP3 UNC13B UNC5B UNC5C UOX UPK2 URAHP URB1 URB2 USH1G USP13 USP31 USP32 USP35 USP43 UST VASH1 VCAM1 VCAN VCF1 VCL VEGFC
VGF VIT VN1R83P VPS37D VPS9D1 VSTM2L VTN VWA5B2 VWC2 VWF WASF1 WASF3 WASF4P WBP1LP2 WDR24 WDR4 WDR44 WDR81 WDR82P2 WFDC10B WFDC13 WFDC3 WFIKKN1 WFIKKN2 WFS1
WHRN WIPF3 WNK3 WNT16 WNT3 WNT3A WNT5A WT1 WWC2 XG XIRP1 XKR3 YAP1 YY2 ZBED10P ZBED6 ZBTB12 ZBTB12BP ZBTB16 ZBTB22 ZBTB42 ZBTB45P1 ZBTB45P2 ZBTB47 ZBTB7B
ZBTB7C ZC2HC1C ZC3H12A ZC3H12C ZC3H3 ZC3H7B ZCCHC14 ZDHHC1 ZDHHC19 ZDHHC8BP ZDHHC9 ZFAND5 ZFP28 ZFP36 ZFP41 ZFP69B ZFP92 ZFPM1 ZFPM2 ZFYVE1 ZFYVE9 ZIM2 ZNF112 ZNF132 ZNF189
ZNF205 ZNF229 ZNF239 ZNF275 ZNF287 ZNF300P1 ZNF311 ZNF316 ZNF385B ZNF41 ZNF444P1 ZNF446 ZNF469 ZNF512B ZNF513 ZNF541 ZNF608 ZNF628 ZNF629 ZNF653 ZNF676 ZNF697 ZNF704 ZNF727 ZNF728
ZNF729 ZNF768 ZNF777 ZNF837 ZNF853 ZNF98 ZNHIT2 ZNRF2P2 ZSCAN1 ZSCAN12P1 ZSCAN23 ZSWIM4 ZSWIM5 ZXDB
